Set: LINC01231
Species: Homo sapiens
Database: Enrichr library lncHUB lncRNA Co-Expression
Set type: genes whose expression correlates most with the named gene across public RNA-seq samples
Resource: https://amp.pharm.mssm.edu/lnchub/

Genes (100):
- WT1 (WT1 transcription factor)
- IRF2BPL (interferon regulatory factor 2 binding protein like)
- OST4 (oligosaccharyltransferase complex subunit 4, non-catalytic)
- UCP2 (uncoupling protein 2)
- REC8 (REC8 meiotic cohesin complex component)
- FBXO21 (F-box protein 21)
- CRABP1 (cellular retinoic acid binding protein 1)
- ISYNA1 (inositol-3-phosphate synthase 1)
- RPS10-NUDT3 (RPS10-NUDT3 readthrough)
- NPFFR1 (neuropeptide FF receptor 1)
- ABHD1 (abhydrolase domain containing 1)
- OTUB1 (OTU deubiquitinase, ubiquitin aldehyde binding 1)
- GMNC (geminin coiled-coil domain containing)
- DAPL1 (death associated protein like 1)
- RCN2 (reticulocalbin 2)
- RFX1 (regulatory factor X1)
- LEMD1 (LEM domain containing 1)
- FZD3 (frizzled class receptor 3)
- UBE2E2 (ubiquitin conjugating enzyme E2 E2)
- RNF5 (ring finger protein 5)
- SOX17 (SRY-box transcription factor 17)
- ZNF467 (zinc finger protein 467)
- ADRA2C (adrenoceptor alpha 2C)
- MDK (midkine)
- SRGAP3 (SLIT-ROBO Rho GTPase activating protein 3)
- ST6GALNAC5 (ST6 N-acetylgalactosaminide alpha-2,6-sialyltransferase 5)
- GPR39 (G protein-coupled receptor 39)
- MAPK15 (mitogen-activated protein kinase 15)
- M1AP (meiosis 1 associated protein)
- RSPO1 (R-spondin 1)
- WNT6 (Wnt family member 6)
- FOLR1 (folate receptor alpha)
- EMX2 (empty spiracles homeobox 2)
- ZNF837 (zinc finger protein 837)
- ESPN (espin)
- CMTM7 (CKLF like MARVEL transmembrane domain containing 7)
- FAM90A1 (family with sequence similarity 90 member A1)
- TMEM179B (transmembrane protein 179B)
- FGFRL1 (fibroblast growth factor receptor like 1)
- LPAR3 (lysophosphatidic acid receptor 3)
- KLHL14 (kelch like family member 14)
- IFT70B (intraflagellar transport 70B)
- DUSP11 (dual specificity phosphatase 11)
- LYPD1 (LY6/PLAUR domain containing 1)
- SOX12 (SRY-box transcription factor 12)
- ZNF579 (zinc finger protein 579)
- ADGRG2 (adhesion G protein-coupled receptor G2)
- SPON1 (spondin 1)
- TMCO6 (transmembrane and coiled-coil domains 6)
- DOK7 (docking protein 7)
- ERF (ETS2 repressor factor)
- AGBL5 (AGBL carboxypeptidase 5)
- TMEM221 (transmembrane protein 221)
- AKAP19 (A-kinase anchoring protein 19)
- DOK5 (docking protein 5)
- RBM38 (RNA binding motif protein 38)
- HOXD3 (homeobox D3)
- ZFP92 (ZFP92 zinc finger protein)
- HOXD4 (homeobox D4)
- MUC16 (mucin 16, cell surface associated)
- OR2T33 (olfactory receptor family 2 subfamily T member 33)
- SAMD10 (sterile alpha motif domain containing 10)
- BANF1 (barrier to autointegration nuclear assembly factor 1)
- ERI3 (ERI1 exoribonuclease family member 3)
- BCAM (basal cell adhesion molecule (Lutheran blood group))
- KCNK15 (potassium two pore domain channel subfamily K member 15)
- LIPT2 (lipoyl(octanoyl) transferase 2)
- FAM171A2 (family with sequence similarity 171 member A2)
- CTXN1 (cortexin 1)
- PPP1R16A (protein phosphatase 1 regulatory subunit 16A)
- RPP38 (ribonuclease P/MRP subunit p38)
- LTC4S (leukotriene C4 synthase)
- TATDN1 (TatD DNase domain containing 1)
- RPS27A (ribosomal protein S27a)
- EHMT2 (euchromatic histone lysine methyltransferase 2)
- KLHDC9 (kelch domain containing 9)
- C20orf204 (chromosome 20 open reading frame 204)
- NXNL2 (nucleoredoxin like 2)
- IFITM3 (interferon induced transmembrane protein 3)
- FAM181A (family with sequence similarity 181 member A)
- RPS10 (ribosomal protein S10)
- IMPG2 (interphotoreceptor matrix proteoglycan 2)
- ZNF503 (zinc finger protein 503)
- PNOC (prepronociceptin)
- RHEB (Ras homolog, mTORC1 binding)
- PARS2 (prolyl-tRNA synthetase 2, mitochondrial)
- NR2F6 (nuclear receptor subfamily 2 group F member 6)
- KLK7 (kallikrein related peptidase 7)
- SLC9C2 (solute carrier family 9 member C2 (putative))
- ZMYM3 (zinc finger MYM-type containing 3)
- NPR1 (natriuretic peptide receptor 1)
- ZMYND12 (zinc finger MYND-type containing 12)
- TLE1 (TLE family member 1, transcriptional corepressor)
- MEIS1 (Meis homeobox 1)
- LY6E (lymphocyte antigen 6 family member E)
- KCNU1 (potassium calcium-activated channel subfamily U member 1)
- ZNF691 (zinc finger protein 691)
- BTF3L4 (basic transcription factor 3 like 4)
- PTGS1 (prostaglandin-endoperoxide synthase 1)
- LRRTM1 (leucine rich repeat transmembrane neuronal 1)
